# focal adhesion

Organism: Caenorhabditis elegans
Source: Gene Ontology annotations
Aspect: cellular component
Evidence codes: IBA biological aspect of ancestor; IDA direct assay; IEA electronic annotation; ISS sequence or structural similarity

A cell-substrate junction that anchors the cell to the extracellular matrix and that forms a point of termination of actin filaments. In insects focal adhesion has also been referred to as hemi-adherens junction (HAJ).

Genes annotated directly (5):
- pat-3 (Integrin beta pat-3): is active in, IBA | located in, IDA PMID:22479198; IEA
- rnf-5 (E3 ubiquitin ligase rnf-5;RING finger protein 5;RING-type E3 ubiquitin transferase): located in, IEA
- sorb-1 (SH3 domain-containing protein;Sorbin and SH3 domain-containing protein 1 homolog): located in, IDA PMID:28978740; IEA
- unc-95 (LIM domain-containing protein unc-95): located in, IEA
- zyx-1 (Zyxin): is active in, IBA | located in, IEA; ISS PMID:12435362

Genes annotated directly: is active in, IBA | located in, IEA (5):
deb-1 kin-32 pin-2 tln-1 unc-97

Genes annotated directly: is active in, IBA (7):
F42H10.3, pxl-1, pat-4, C34F11.5, pat-6, tns-1, Y38H6C.20

Identifier: GO:0005925
Synonyms: connecting hemi-adherens junction; focal contact; HAJ; hemi-adherens junction
Parent terms: is a cell-substrate junction
